Organism: Homo sapiens
Source: Probes & Drugs

Targets (9):
- GLRB (glycine receptor beta): antagonist
- ALOX15 (arachidonate 15-lipoxygenase): biochemical pActivity 5.3
- THRB (thyroid hormone receptor beta): biochemical pActivity 5.6
- GLRA2 (glycine receptor alpha 2): antagonist
- HTR3A (5-hydroxytryptamine receptor 3A): blocker
- KMT2A (lysine methyltransferase 2A): biochemical pActivity 4.4
- HTR3B (5-hydroxytryptamine receptor 3B): blocker
- MEN1 (menin 1): biochemical pActivity 4.4
- GLRA1 (glycine receptor alpha 1): antagonist

Compound: bilobalide
